amino acid catabolic process
Bos taurus, Gene Ontology annotations

The chemical reactions and pathways resulting in the breakdown of amino acids, organic acids containing one or more amino substituents.

Identifier: GO:0009063
Synonyms: amino acid breakdown; amino acid catabolism; amino acid degradation; cellular amino acid catabolic process
Parent terms: is a amino acid metabolic process; is a catabolic process
Child terms with annotated genes: L-arginine catabolic process (4); L-asparagine catabolic process (1); L-aspartate catabolic process (3); L-glutamate catabolic process (5); L-glutamine catabolic process (5); glycine catabolic process (7); L-histidine catabolic process (4); L-phenylalanine catabolic process (6); L-proline catabolic process (3); L-serine catabolic process (2); L-threonine catabolic process (4); L-tryptophan catabolic process (9); L-tyrosine catabolic process (5); L-ornithine catabolic process (1); branched-chain amino acid catabolic process (19); L-methionine catabolic process (1); GABA catabolic process (2); L-citrulline catabolic process (1); L-cysteine catabolic process (2); trans-4-hydroxy-L-proline catabolic process (1); L-lysine catabolic process (6); D-amino acid catabolic process (2); L-alanine catabolic process (2); L-homocysteine catabolic process (3)
Aspect: biological process
Evidence codes: IBA biological aspect of ancestor; IEA electronic annotation

Genes annotated directly (2):
- F1MZA0: involved in, IBA
- IL4I1 (interleukin 4 induced 1): involved in, IBA

Genes annotated directly: involved in, IEA (4):
CRYM, ENOSF1, GCDH, PIPOX

Further genes annotated to more specific terms (78):
A0A3Q1NNL4, AASS, ABAT, ACAD8, ACADSB, ACAT1, ACMSD, AFMID, AGXT2, ALDH4A1, ALDH5A1, ALDH6A1, ALDH7A1, AMDHD1, AMT, ASRGL1, ASS1, BCAT2, BCKDHA, BCKDHB, BCKDK, BLMH, CBS, CDO1, DAO,
DBT, DDAH1, DDO, DLD, E1BDC8, FAH, GCAT, GCSH, GLDC, GLS2, GLUD1, GOT1, GOT2, GPT, HAAO, HAL, HDC, HGD, HIBADH, HIBCH, HMGCL, HMGCLL1, HPD, HSD17B10, IDO1,
IDO2, IVD, KMO, KYNU, LOC132346346, LOC614208, LOC785193, MAT1A, MCCC2, MTRR, NOS2, NOS3, OAT, OTC, PAH, PRODH, PRODH2, PYCR1, PYCR3, RIMKLA, RIMKLB, SDS, SLC25A44, TAT, TDH,
TDO2, THA1, UROC1
